Kinase: TBK1 (TANK binding kinase 1)
Organism: Homo sapiens
Source: PTMsigDB
Category: kinase substrate sites curated by PhosphoSitePlus

Substrates and sites (37):
- AKT1 (AKT serine/threonine kinase 1): S473; T308
- ASB8 (ankyrin repeat and SOCS box containing 8): S17
- DDAH2 (DDAH family member 2, ADMA-independent): S253; T203; S245; T211
- E2F1 (E2F transcription factor 1): S332
- ESR1 (estrogen receptor 1): S305
- GABARAPL2 (GABA type A receptor associated protein like 2): S88; S87
- HTT (huntingtin): S13; S16
- IRF3 (interferon regulatory factor 3): T404; S386; S396; S398; S402; S385; S175; S173; S405
- IRF5 (interferon regulatory factor 5): S293; S158
- IRF7 (interferon regulatory factor 7): S477; S471; S472; S479
- LMO7 (LIM domain 7): S417
- MAP1LC3C (microtubule associated protein 1 light chain 3 gamma): S96; S93
- MAPT (microtubule associated protein tau): S198; S214; S356; S285; T30; S324; S289; S191; S305
- MAVS (mitochondrial antiviral signaling protein): S442
- METTL3 (methyltransferase 3, N6-adenosine-methyltransferase complex catalytic subunit): S67
- MTOR (mechanistic target of rapamycin kinase): S2159
- OPTN (optineurin): S177; S473; S513
- PBXIP1 (PBX homeobox interacting protein 1): S147
- PEBP1 (phosphatidylethanolamine binding protein 1): S109
- PELI1 (pellino E3 ubiquitin protein ligase 1): T80; T288; S293; S76
- PRPS1 (phosphoribosyl pyrophosphate synthetase 1): T228
- PRPS2 (phosphoribosyl pyrophosphate synthetase 2): T228
- RELA (RELA proto-oncogene, NF-kB subunit): S536
- RPS6KB1 (ribosomal protein S6 kinase B1): S447; T444
- RPTOR (regulatory associated protein of MTOR complex 1): S877
- SIKE1 (suppressor of IKBKE 1): S185; S198; S188; S133; S187; S190
- SMCR8 (SMCR8-C9orf72 complex subunit): T796; S402
- SQSTM1 (sequestosome 1): S403; S366
- STAT2 (signal transducer and activator of transcription 2): T404
- STAT6 (signal transducer and activator of transcription 6): S407
- STING1 (stimulator of interferon response cGAMP interactor 1): S366; S358
- STX17 (syntaxin 17): S202
- TBK1 (TANK binding kinase 1): S172
- TICAM1 (TIR domain containing adaptor molecule 1): S210
- TRIM56 (tripartite motif containing 56): T442
- TRIP12 (thyroid hormone receptor interactor 12): S312
- XIAP (X-linked inhibitor of apoptosis): S430
